Organism: Sus scrofa
Source: Gene Ontology annotations
Aspect: biological process
Evidence codes: IBA biological aspect of ancestor; ISS sequence or structural similarity

Genes annotated directly (4):
- LOC102159834 (sodium/glucose cotransporter 1): involved in, IBA
- SLC5A1 (solute carrier family 5 member 1): involved in, ISS; IBA
- SLC5A2 (solute carrier family 5 member 2): involved in, IBA
- SLC5A4 (solute carrier family 5 member 4): involved in, IBA

GO term: renal D-glucose absorption
A renal system process in which D-glucose is taken up from the collecting ducts and proximal and distal loops of the nephron. In non-mammalian species, absorption may occur in related structures.
Identifier: GO:0035623
Synonyms: glucose reabsorption; nephron glucose absorption; renal glucose absorption
Parent terms: is a renal absorption; is a D-glucose transmembrane transport
